GO term: 4-alpha-hydroxytetrahydrobiopterin dehydratase activity
Species: Arabidopsis thaliana
Database: Gene Ontology annotations
Description: Catalysis of the reaction: (6R)-6-(L-erythro-1,2-dihydroxypropyl)-5,6,7,8-tetrahydro-4a-hydroxypterin = (6R)-6-(L-erythro-1,2-dihydroxypropyl)-7,8-dihydro-6H-pterin + H2O.
Identifier: GO:0008124
Synonyms: 4a-hydroxytetrahydrobiopterin dehydratase activity; pterin-4-alpha-carbinolamine dehydratase activity; pterin-4a-carbinolamine dehydratase activity
Parent terms: is a hydro-lyase activity
Aspect: molecular function
Evidence codes: IDA direct assay; IEA electronic annotation

Genes annotated directly (2):
- AT5G51110 (Transcriptional coactivator/pterin dehydratase): enables, IEA
- AT1G29810 (Transcriptional coactivator/pterin dehydratase): enables, IDA PMID:18245455; IEA
